Organism: Rattus norvegicus
Source: Rat Genome Database disease ontology annotations
Evidence codes: ISO sequence orthology; ISS sequence or structural similarity

Genes annotated directly (9):
- Cfb (complement factor B): ISO PMID:17024247
- Col17a1 (collagen type XVII alpha 1 chain): ISS from MouseDO
- Vegfa (vascular endothelial growth factor A): ISO PMID:7738351
- Ccl26 (C-C motif chemokine ligand 26): ISO PMID:21881593
- Il2 (interleukin 2): ISO PMID:1973607
- Cxcl15 (C-X-C motif chemokine ligand 15): ISO from CTD PMID:11359455
- F2 (coagulation factor II, thrombin): ISO PMID:21488867
- Mmp9 (matrix metallopeptidase 9): ISO PMID:9687525
- Icam1 (intercellular adhesion molecule 1): ISO PMID:1377725

Disease: bullous pemphigoid
A pemphigoid that is characterized by large blisters.
Identifier: DOID:8506
Synonyms: autoimmune bullous skin disease
Parent terms: is a pemphigoid
